Organism: Mus musculus
Source: MSigDB 2026.2.Mm, GO biological process

Members (133):
- Abcc9 (ATP-binding cassette, sub-family C member 9)
- Adrb1 (adrenergic receptor, beta 1)
- Adrb2 (adrenergic receptor, beta 2)
- Agtr1a (angiotensin II receptor, type 1a)
- Akap5 (A kinase anchor protein 5)
- Ank2 (ankyrin 2, brain)
- Ank3 (ankyrin 3, epithelial)
- Aqp8 (aquaporin 8)
- Asic5 (acid-sensing ion channel family member 5)
- Atp12a (ATPase, H+/K+ transporting, nongastric, alpha polypeptide)
- Atp1a1 (ATPase, Na+/K+ transporting, alpha 1 polypeptide)
- Atp1a2 (ATPase, Na+/K+ transporting, alpha 2 polypeptide)
- Atp1a3 (ATPase, Na+/K+ transporting, alpha 3 polypeptide)
- Atp1a4 (ATPase, Na+/K+ transporting, alpha 4 polypeptide)
- Atp1b1 (ATPase, Na+/K+ transporting, beta 1 polypeptide)
- Atp1b2 (ATPase, Na+/K+ transporting, beta 2 polypeptide)
- Atp1b3 (ATPase, Na+/K+ transporting, beta 3 polypeptide)
- Atp4a (ATPase, H+/K+ exchanging, gastric, alpha polypeptide)
- Atp4b (ATPase, H+/K+ exchanging, beta polypeptide)
- Cacna1a (calcium channel, voltage-dependent, P/Q type, alpha 1A subunit)
- Cacna1b (calcium channel, voltage-dependent, N type, alpha 1B subunit)
- Cacna1c (calcium channel, voltage-dependent, L type, alpha 1C subunit)
- Cacna1d (calcium channel, voltage-dependent, L type, alpha 1D subunit)
- Cacna1e (calcium channel, voltage-dependent, R type, alpha 1E subunit)
- Cacna1f (calcium channel, voltage-dependent, alpha 1F subunit)
- Cacna1s (calcium channel, voltage-dependent, L type, alpha 1S subunit)
- Cav1 (caveolin 1, caveolae protein)
- Cnga3 (cyclic nucleotide gated channel alpha 3)
- Dlg1 (discs large MAGUK scaffold protein 1)
- Drd3 (dopamine receptor D3)
- Fyn (Fyn proto-oncogene, Src family tyrosine kinase)
- Grm6 (glutamate receptor, metabotropic 6)
- Hcn2 (hyperpolarization-activated, cyclic nucleotide-gated K+ 2)
- Hcn4 (hyperpolarization-activated, cyclic nucleotide-gated K+ 4)
- Ifng (interferon gamma)
- Iscu (iron-sulfur cluster assembly enzyme)
- Kcnd3 (potassium voltage-gated channel, Shal-related family, member 3)
- Kcne2 (potassium voltage-gated channel, Isk-related subfamily, gene 2)
- Kcnh2 (potassium voltage-gated channel, subfamily H (eag-related), member 2)
- Kcnj1 (potassium inwardly-rectifying channel, subfamily J, member 1)
- Kcnj10 (potassium inwardly-rectifying channel, subfamily J, member 10)
- Kcnj11 (potassium inwardly rectifying channel, subfamily J, member 11)
- Kcnj12 (potassium inwardly-rectifying channel, subfamily J, member 12)
- Kcnj13 (potassium inwardly-rectifying channel, subfamily J, member 13)
- Kcnj14 (potassium inwardly-rectifying channel, subfamily J, member 14)
- Kcnj15 (potassium inwardly-rectifying channel, subfamily J, member 15)
- Kcnj16 (potassium inwardly-rectifying channel, subfamily J, member 16)
- Kcnj2 (potassium inwardly-rectifying channel, subfamily J, member 2)
- Kcnj3 (potassium inwardly-rectifying channel, subfamily J, member 3)
- Kcnj4 (potassium inwardly-rectifying channel, subfamily J, member 4)
- Kcnj5 (potassium inwardly-rectifying channel, subfamily J, member 5)
- Kcnj6 (potassium inwardly-rectifying channel, subfamily J, member 6)
- Kcnj8 (potassium inwardly-rectifying channel, subfamily J, member 8)
- Kcnj9 (potassium inwardly-rectifying channel, subfamily J, member 9)
- Kcnk5 (potassium channel, subfamily K, member 5)
- Kcnk9 (potassium channel, subfamily K, member 9)
- Kcnn4 (potassium intermediate/small conductance calcium-activated channel, subfamily N, member 4)
- Kcnq1 (potassium voltage-gated channel, subfamily Q, member 1)
- Lcn2 (lipocalin 2)
- Ms4a1 (membrane-spanning 4-domains, subfamily A, member 1)
- Nalf1 (NALCN channel auxiliary factor 1)
- Nalf2 (NALCN channel auxiliary factor 2)
- Nedd4l (neural precursor cell expressed, developmentally down-regulated gene 4-like)
- P2rx1 (purinergic receptor P2X, ligand-gated ion channel, 1)
- P2rx5 (purinergic receptor P2X, ligand-gated ion channel, 5)
- Pawr (pro-apoptotic WT1 regulator)
- Pcsk9 (proprotein convertase subtilisin/kexin type 9)
- Ppp3ca (protein phosphatase 3, catalytic subunit, alpha isoform)
- Ppp3cb (protein phosphatase 3, catalytic subunit, beta isoform)
- Ppp3cc (protein phosphatase 3, catalytic subunit, gamma isoform)
- Ppp3r1 (protein phosphatase 3, regulatory subunit B, alpha isoform (calcineurin B, type I))
- Ppp3r2 (protein phosphatase 3, regulatory subunit B, alpha isoform (calcineurin B, type II))
- Prnp (prion protein)
- Rapgef3 (Rap guanine nucleotide exchange factor (GEF) 3)
- Scn5a (sodium channel, voltage-gated, type V, alpha)
- Scnn1a (sodium channel, nonvoltage-gated 1 alpha)
- Scnn1b (sodium channel, nonvoltage-gated 1 beta)
- Scnn1g (sodium channel, nonvoltage-gated 1 gamma)
- Slc11a2 (solute carrier family 11 (proton-coupled divalent metal ion transporters), member 2)
- Slc12a2 (solute carrier family 12, member 2)
- Slc12a6 (solute carrier family 12, member 6)
- Slc12a7 (solute carrier family 12, member 7)
- Slc24a2 (solute carrier family 24 (sodium/potassium/calcium exchanger), member 2)
- Slc24a4 (solute carrier family 24 (sodium/potassium/calcium exchanger), member 4)
- Slc30a1 (solute carrier family 30 (zinc transporter), member 1)
- Slc30a5 (solute carrier family 30 (zinc transporter), member 5)
- Slc30a8 (solute carrier family 30 (zinc transporter), member 8)
- Slc31a1 (solute carrier family 31, member 1)
- Slc34a1 (solute carrier family 34 (sodium phosphate), member 1)
- Slc39a1 (solute carrier family 39 (zinc transporter), member 1)
- Slc39a10 (solute carrier family 39 (zinc transporter), member 10)
- Slc39a11 (solute carrier family 39 (metal ion transporter), member 11)
- Slc39a12 (solute carrier family 39 (zinc transporter), member 12)
- Slc39a14 (solute carrier family 39 (zinc transporter), member 14)
- Slc39a2 (solute carrier family 39 (zinc transporter), member 2)
- Slc39a3 (solute carrier family 39 (zinc transporter), member 3)
- Slc39a4 (solute carrier family 39 (zinc transporter), member 4)
- Slc39a5 (solute carrier family 39 (metal ion transporter), member 5)
- Slc39a6 (solute carrier family 39 (metal ion transporter), member 6)
- Slc39a8 (solute carrier family 39 (metal ion transporter), member 8)
- Slc5a1 (solute carrier family 5 (sodium/glucose cotransporter), member 1)
- Slc5a2 (solute carrier family 5 (sodium/glucose cotransporter), member 2)
- Slc5a6 (solute carrier family 5 (sodium-dependent vitamin transporter), member 6)
- Slc6a1 (solute carrier family 6 (neurotransmitter transporter, GABA), member 1)
- Slc8a1 (solute carrier family 8 (sodium/calcium exchanger), member 1)
- Slc8a2 (solute carrier family 8 (sodium/calcium exchanger), member 2)
- Slc8a3 (solute carrier family 8 (sodium/calcium exchanger), member 3)
- Slc9a1 (solute carrier family 9 (sodium/hydrogen exchanger), member 1)
- Slc9a2 (solute carrier family 9 (sodium/hydrogen exchanger), member 2)
- Slc9a3 (solute carrier family 9 (sodium/hydrogen exchanger), member 3)
- Slc9a4 (solute carrier family 9 (sodium/hydrogen exchanger), member 4)
- Slc9a5 (solute carrier family 9 (sodium/hydrogen exchanger), member 5)
- Slc9a6 (solute carrier family 9 (sodium/hydrogen exchanger), member 6)
- Slc9a7 (solute carrier family 9 (sodium/hydrogen exchanger), member 7)
- Slc9a9 (solute carrier family 9 (sodium/hydrogen exchanger), member 9)
- Slc9c1 (solute carrier family 9, subfamily C (Na+-transporting carboxylic acid decarboxylase), member 1)
- Steap2 (six transmembrane epithelial antigen of prostate 2)
- Steap3 (STEAP family member 3)
- Steap4 (STEAP family member 4)
- Stk39 (serine/threonine kinase 39)
- Trpm1 (transient receptor potential cation channel, subfamily M, member 1)
- Trpm2 (transient receptor potential cation channel, subfamily M, member 2)
- Trpm4 (transient receptor potential cation channel, subfamily M, member 4)
- Trpv1 (transient receptor potential cation channel, subfamily V, member 1)
- Trpv2 (transient receptor potential cation channel, subfamily V, member 2)
- Trpv3 (transient receptor potential cation channel, subfamily V, member 3)
- Trpv4 (transient receptor potential cation channel, subfamily V, member 4)
- Trpv5 (transient receptor potential cation channel, subfamily V, member 5)
- Trpv6 (transient receptor potential cation channel, subfamily V, member 6)
- Wnk1 (WNK lysine deficient protein kinase 1)
- Wnk2 (WNK lysine deficient protein kinase 2)
- Wnk3 (WNK lysine deficient protein kinase 3)
- Wnk4 (WNK lysine deficient protein kinase 4)

Set: GOBP_INORGANIC_ION_IMPORT_ACROSS_PLASMA_MEMBRANE
inorganic ion import across plasma membrane
Exact source: GO:0099587
